Organism: Homo sapiens
Source: ChEA3 tissue library, innate immunity
Content: genes co-expressed with the factor in samples of this tissue

Co-expressed genes (300):
MAP3K13, PPP1R14A, ANXA6, CCL22, KIF2A, NET1, CCL17, FSCN1, ANO9, DIPK1A, MST1R, LY75, TBC1D13, NUB1, C3orf18, SPINT2, LAMP3, AUH, PLAAT3, KB-1125A3.13, YPEL5, CBR3, ZBED10P, IZUMO4, LYPD3,
SLCO5A1, GRSF1, BIRC3, ARHGEF17, PALLD, CGN, POGLUT1, CNOT10, SCN11A, CASZ1, DEPP1, TOMM34, MAPK11, L3MBTL4, RHOV, GUCA2B, ID2, AP000351.13, RAB30, PPP1R16B, LORICRIN, CYP4Z1, GPR157, MMP25, ZDHHC18,
P2RX3, NAA25, KCNN1, AGFG2, BATF3, TBC1D4, ORMDL3, CRIP1, EHHADH, RP11-757O6.6, IGSF8, HYAL3, TMCC2, PLEKHA5, RP3-339A18.3, MAP3K6, JPT1, GABARAPL2, LRRC61, CDK2, ZER1, MOCOS, MAP3K14, SINHCAF, CCNG2,
VAV2, SEMA7A, LONRF1, TBCB, DCAF6, RAMP1, GUCA1A, HSH2D, KB-1125A3.14, ZC3H7B, PRRT3, RHOF, STK4, PHLDB3, HPRT1, KIAA1671, RP11-5P18.10, ANKRD33B, ZNF620, SNX18P26, GADD45A, CLNS1A, TTYH2, MARCKSL1, CALM2,
PRPF38AP2, CYP4F35P, RAB8B, TRAFD1, TXN, HOMER2, NAV1, RABEPK, IL12B, HMSD, SEPHS1, TMEM150C, FAM131C, CD207, CCDC28B, SYNGR3, TRABD2A, KDM2B, H6PD, IL17REL, GPR171, TNFRSF11B, ADAM19, RHOT1P1, PECR,
ENO3, EOLA2, LRRC1, NCCRP1, AKIRIN1, FOXO1, CD164L2, SESN3, PRRG4, MTMR4, CYTIP, TMEM41A, UBE2F, ETV3, PACS1, NR4A3, CYYR1, TIAM1, C17orf58, MIA-RAB4B, CAMK1D, ARHGAP22, CABIN1, TMSB4X, CRYBB3,
EGLN3, TVP23A, PFDN4, GKN3P, TLE5, CELF2, PBXIP1, CST2, PDE6G, TEDC1, PDCL3, EOLA1, SNX11, CGNL1, BCL2L11, LSR, AOC1, LAD1, DYNC1LI1, PPP2R3A, COMMD1, YWHAQ, AMZ2, FKBP3, CCDC88B,
WNT5B, CEP68, NFIL3, ARAP2, CISH, NIM1K, SPRED2, ZDHHC13, CD83, ABCA5, ZBTB38, PFKL, PTMS, PLEKHJ1, SEMG2, ZNF775, REPIN1, RBX1, CLIC2, GP1BA, GPC5, RAB5B, MYO1G, THNSL2, C5orf67,
SYNGR2, ISCA1, COMMD2, BEX4, MYLIP, SUMO2, DHRS7, CD200, CD86, VANGL1, DSG2, CRLF2, RPAP3, PRKAR2B, FNBP1, CD1B, RNF208, INSM2, CD1E, MOB1B, LMBR1L, ELP2, FCN3, DENND1B, CSF2RA,
LDAF1, RWDD3, RASSF2, CAMLG, BRK1, DHRS13, ANXA3, SMARCE1, RFTN1, SYF2, SVIP, FOXD4L1, TIFAB, TGFA, DIMT1, USP46, ANKRD20A5P, IFFO2, HOOK2, FLOT2, TMEM185A, LRSAM1, EPDR1, DAPP1, B4GALT4,
SULF2, NUDT19P3, NCK2, VOPP1, METTL2B, TMEM120B, TBC1D10A, SUMO1, NME3, GPR27, RP5-1028K7.3, DCAKD, CHMP4A, LMNB2, NTN1, WHAMM, TMPRSS13, ECE1, ZNF618, TOP6BL, FAM162A, MYL6, DPYSL2, FOXD4, GTF2H5,
KANK3, ARLN, PLAC1, PRMT2, FSCN1P1, FKBP1B, TMEM139, EPS8L2, SLC5A6, COMMD6, TNFSF4, CCR12P, SLC39A6, WDR86, LDHAP3, FDPS, RP11-152F13.10, NARF, GPR160, OSTF1, ALOX15B, ERICH1, AVEN, MIR1199, PELP1

Transcription factor: HMGN3 (high mobility group nucleosomal binding domain 3)
